GOBP_ENDOTHELIAL_CELL_DEVELOPMENT
Homo sapiens, MSigDB 2026.2.Hs, GO biological process

endothelial cell development

Exact source: GO:0001885

Members (55):
- ADD1 (adducin 1)
- AFDN (afadin, adherens junction formation factor)
- AMOTL2 (angiomotin like 2)
- CDH5 (cadherin 5)
- CLDN1 (claudin 1)
- CLDN3 (claudin 3)
- CLDN5 (claudin 5)
- COL18A1 (collagen type XVIII alpha 1 chain)
- CUL3 (cullin 3)
- DSP (desmoplakin)
- EZR (ezrin)
- F11R (F11 receptor)
- F2RL1 (F2R like trypsin receptor 1)
- FOXP3 (forkhead box P3)
- GSTM3 (glutathione S-transferase mu 3)
- HPSE (heparanase)
- ICAM1 (intercellular adhesion molecule 1)
- IKBKB (inhibitor of nuclear factor kappa B kinase subunit beta)
- IL1B (interleukin 1 beta)
- KCTD10 (potassium channel tetramerization domain containing 10)
- MAGI1 (membrane associated guanylate kinase, WW and PDZ domain containing 1)
- MARVELD2 (MARVEL domain containing 2)
- MET (MET proto-oncogene, receptor tyrosine kinase)
- MSN (moesin)
- MYADM (myeloid associated differentiation marker)
- PDE2A (phosphodiesterase 2A)
- PDE4D (phosphodiesterase 4D)
- PECAM1 (platelet and endothelial cell adhesion molecule 1)
- PLCB1 (phospholipase C beta 1)
- PPP1R16B (protein phosphatase 1 regulatory subunit 16B)
- PROC (protein C, inactivator of coagulation factors Va and VIIIa)
- RAP1A (RAP1A, member of RAS oncogene family)
- RAP1B (RAP1B, member of RAS oncogene family)
- RAP1BL (RAP1B like (pseudogene))
- RAP2C (RAP2C, member of RAS oncogene family)
- RAPGEF1 (Rap guanine nucleotide exchange factor 1)
- RAPGEF2 (Rap guanine nucleotide exchange factor 2)
- RAPGEF3 (Rap guanine nucleotide exchange factor 3)
- RDX (radixin)
- RHOB (ras homolog family member B)
- ROBO4 (roundabout guidance receptor 4)
- ROCK1 (Rho associated coiled-coil containing protein kinase 1)
- ROCK2 (Rho associated coiled-coil containing protein kinase 2)
- S1PR2 (sphingosine-1-phosphate receptor 2)
- S1PR3 (sphingosine-1-phosphate receptor 3)
- SOX18 (SRY-box transcription factor 18)
- STC1 (stanniocalcin 1)
- TJP1 (tight junction protein 1)
- TJP2 (tight junction protein 2)
- TJP3 (tight junction protein 3)
- TNF (tumor necrosis factor)
- TNFRSF1A (TNF receptor superfamily member 1A)
- VCL (vinculin)
- VEGFA (vascular endothelial growth factor A)
- ZDHHC21 (zDHHC palmitoyltransferase 21)
